Organism: Homo sapiens
Source: Enrichr library Virus-Host PPI P-HIPSTer 2020
Set type: human proteins that interact, or are predicted to interact, with a virus or viral protein
Resource: http://phipster.org/

Genes (47):
- AIP (AHR interacting HSP90 co-chaperone)
- AIPL1 (AIP like 1 HSP90 co-chaperone)
- APP (amyloid beta precursor protein)
- ARF6 (ARF GTPase 6)
- ARHGEF4 (Rho guanine nucleotide exchange factor 4)
- ATM (ATM serine/threonine kinase)
- B2M (beta-2-microglobulin)
- BRCA1 (BRCA1 DNA repair associated)
- CD8A (CD8 subunit alpha)
- CTLA4 (cytotoxic T-lymphocyte associated protein 4)
- CTNNB1 (catenin beta 1)
- EGFR (epidermal growth factor receptor)
- ESR1 (estrogen receptor 1)
- FN1 (fibronectin 1)
- GRB2 (growth factor receptor bound protein 2)
- HSP90AB1 (heat shock protein 90 alpha family class B member 1)
- HSPA4 (heat shock protein family A (Hsp70) member 4)
- HSPA5 (heat shock protein family A (Hsp70) member 5)
- HSPA8 (heat shock protein family A (Hsp70) member 8)
- KIR3DS1 (killer cell immunoglobulin like receptor, three Ig domains and short cytoplasmic tail 1)
- LILRB1 (leukocyte immunoglobulin like receptor B1)
- LILRB2 (leukocyte immunoglobulin like receptor B2)
- MSN (moesin)
- PLEC (plectin)
- PSMD1 (proteasome 26S subunit, non-ATPase 1)
- PSME3 (proteasome activator subunit 3)
- PTK2 (protein tyrosine kinase 2)
- RAD23B (RAD23 nucleotide excision repair protein B)
- RPL13 (ribosomal protein L13)
- SFN (stratifin)
- SRC (SRC proto-oncogene, non-receptor tyrosine kinase)
- STAT1 (signal transducer and activator of transcription 1)
- STAT3 (signal transducer and activator of transcription 3)
- TLN1 (talin 1)
- TP53 (tumor protein p53)
- TRGV3 (T cell receptor gamma variable 3)
- TRIM28 (tripartite motif containing 28)
- TTN (titin)
- UBD (ubiquitin like modifier D)
- VARS1 (valyl-tRNA synthetase 1)
- VCAM1 (vascular cell adhesion molecule 1)
- YWHAB (tyrosine 3-monooxygenase/tryptophan 5-monooxygenase activation protein beta)
- YWHAE (tyrosine 3-monooxygenase/tryptophan 5-monooxygenase activation protein epsilon)
- YWHAG (tyrosine 3-monooxygenase/tryptophan 5-monooxygenase activation protein gamma)
- YWHAH (tyrosine 3-monooxygenase/tryptophan 5-monooxygenase activation protein eta)
- YWHAQ (tyrosine 3-monooxygenase/tryptophan 5-monooxygenase activation protein theta)
- YWHAZ (tyrosine 3-monooxygenase/tryptophan 5-monooxygenase activation protein zeta)

Set: Kyasanur Forest disease virus E
